Organism: Homo sapiens
Source: Harmonizome dataset GeneRIF Biological Term Annotations
Set type: biological term
Association: gene-biological term associations from literature-supported statements describing functions of genes
Measurement: association by literature curation

Genes (7):
- SRSF3 (serine and arginine rich splicing factor 3)
- LEP (leptin)
- STMN2 (stathmin 2)
- CTNNAL1 (catenin alpha like 1)
- ELP1 (elongator acetyltransferase complex subunit 1)
- SCN9A (sodium voltage-gated channel alpha subunit 9)
- S100A12 (S100 calcium binding protein A12)

Gene set: dysautonomia
Dysfunction of the autonomic nervous system. (Human Phenotype Ontology, HP_0002459)
